# regulation of apoptotic signaling pathway

Organism: Sus scrofa
Source: Gene Ontology annotations
Aspect: biological process
Evidence codes: IEA electronic annotation; ISS sequence or structural similarity

Any process that modulates the frequency, rate or extent of apoptotic signaling pathway.

Genes annotated directly (1):
- PPIA (peptidylprolyl isomerase A): involved in, ISS; IEA

Further genes annotated to more specific terms (177):
TNFAIP3 STX4 PLAUR SLC35F6 LCK DDIAS HGF SP1 PTPN1 EPO LTB HSPB1 PML MSX1 BRCA1 SFPQ ERP29 GDNF BCL2L1 HIF1A SFRP1 WNT16 SH3RF1 IFNB1 FASLG
NUPR1 FBXW7 CREB3 PPEF2 SIAH1 ICAM1 SNAI2 HMGB2 SOD1 FADD TMBIM6 MIF CLU TNFRSF12A RACK1 CYLD HMOX1 ACKR3 WNT1 NONO BOK TMEM161A UNC5B IL10 RNF183
MPV17L BCL2L14 BIRC6 GSDME TNF NKX3-1 RPL26 GATA4 MAPK8IP2 ATF3 TLR4 TMEM14A SELENOS SLC25A5 THBS1 TMC8 NCK1 NFE2L2 BBC3 S100A8 RNF34 TLR6 NR4A2 URI1 TRIM32
GATA1 TP53BP1 SIAH2 MYC A0A287AMB0 TMBIM1 FGG SFRP2 TGFBR1 MMP9 IGF1 G0S2 CTNNB1 CCAR2 XBP1 MDM2 TP53 MARCHF7 DAB2IP RELA HTT MAZ PRELID1 TRAF7 TRIM39
TNFSF11 CD74 SCG2 AGTR2 BCLAF1 PRKN TRAF2 WWOX KDM1A FAIM2 GHITM CSF2 ATAD5 WNT5A PTPMT1 KDSR SRC BAX NACC2 SOD2 INHBA SYVN1 HYOU1 CKMT1A UBQLN1
PAK2 DNAJA1 TPT1 AR EIF2AK3 TNFSF12 DEPTOR FEM1B ITGAV LTA IFI6 CDKN2D PEA15 DDX3X GRINA ING5 PSME3 PTGS2 BID FXN CD40LG LRRK2 POU2F2 G2E3 FIS1
RPS3 CFLAR ATF4 PINK1 P4HB CD44 BCAP31 BECN1 AGT CXCL12 RIPK1 BCL2L12 SERPINE1 SNAI1 PARL FZD1 NRP1 PSMD10 HTRA2 TREM2 TRAF1 FAS NME5 VNN1 STYXL1
HERPUD1 TERT

Identifier: GO:2001233
Synonyms: regulation of apoptotic signalling pathway
Parent terms: is a regulation of signal transduction; is a regulation of apoptotic process
Regulates: regulates apoptotic signaling pathway
Child terms with annotated genes: negative regulation of apoptotic signaling pathway (107); positive regulation of apoptotic signaling pathway (65); regulation of extrinsic apoptotic signaling pathway (66); regulation of intrinsic apoptotic signaling pathway (88)
